Fanconi anemia complementation group P
Rattus norvegicus, Alliance of Genome Resources disease annotations

A Fanconi anemia characterized by increased chromosomal instability, progressive bone marrow failure and in some cases skeletal abnormalities that has material basis in homozygous or compound heterozygous mutation in the SLX4 gene on chromosome 16p13.3.

Identifier: DOID:0111092
Synonyms: FANCP; SLX4-RELATED CONDITION
Parent terms: is a autosomal recessive disease; is a Fanconi anemia
Evidence codes: IEA electronic annotation

Associated genes (1):
- Slx4 (SLX4 structure-specific endonuclease subunit): implicated via orthology, IEA based on SLX4 (Hsa), Slx4 (Mmu)
